Organism: Caenorhabditis elegans
Source: Alliance of Genome Resources disease annotations
Evidence codes: IEA electronic annotation

Associated genes (2):
- ncr-1 (NPC intracellular cholesterol transporter 1 homolog 1): implicated via orthology, IEA based on NCR1 (Sce), NPC1 (Hsa), Npc1 (Mmu), Npc1a (Dme)
- ncr-2 (NPC intracellular cholesterol transporter 1 homolog 2): implicated via orthology, IEA based on NCR1 (Sce), NPC1 (Hsa), Npc1 (Mmu), Npc1a (Dme)

Disease: Niemann-Pick disease type C1
A Niemann-Pick disease that has material basis in an autosomal recessive mutation of the NPC1 gene on chromosome 18q11.2.
Identifier: DOID:0070113
Synonyms: Neurovisceral Storage Disease with Vertical Supranuclear Ophthalmoplegia; Niemann Pick Disease, Chronic Neuronopathic Form; Niemann Pick disease, Subacute Juvenile Form; Niemann-Pick disease type C1, adult form; Niemann-Pick disease type C1, juvenile form; Niemann-Pick disease with cholesterol esterification block
Parent terms: is a Niemann-Pick disease
